# sarcosine oxidase activity

Organism: Xenopus tropicalis
Source: Gene Ontology annotations
Aspect: molecular function
Evidence codes: IBA biological aspect of ancestor; IEA electronic annotation

Catalysis of the reaction: H2O + O2 + sarcosine = formaldehyde + glycine + H2O2.

Genes annotated directly (1):
- pipox (pipecolic acid oxidase): enables, IEA; IBA

Identifier: GO:0008115
Parent terms: is a oxidoreductase activity, acting on the CH-NH group of donors, oxygen as acceptor
